polymyositis
Homo sapiens, Harmonizome dataset GeneRIF Biological Term Annotations

Set type: biological term
Association: gene-biological term associations from literature-supported statements describing functions of genes
Measurement: association by literature curation

Genes (35):
- AGER (advanced glycosylation end-product specific receptor)
- CCL19 (C-C motif chemokine ligand 19)
- CCL2 (C-C motif chemokine ligand 2)
- CCL21 (C-C motif chemokine ligand 21)
- CCR7 (C-C motif chemokine receptor 7)
- CD274 (CD274 molecule)
- CD28 (CD28 molecule)
- CRP (C-reactive protein)
- CX3CL1 (C-X3-C motif chemokine ligand 1)
- DEFB103B (defensin beta 103B)
- GNLY (granulysin)
- HARS1 (histidyl-tRNA synthetase 1)
- HFE (homeostatic iron regulator)
- HGF (hepatocyte growth factor)
- HLA-DRB1 (major histocompatibility complex, class II, DR beta 1)
- HMGB1 (high mobility group box 1)
- IFNA1 (interferon alpha 1)
- IFNB1 (interferon beta 1)
- IL15 (interleukin 15)
- IL1RAPL2 (interleukin 1 receptor accessory protein like 2)
- IL22 (interleukin 22)
- IL27 (interleukin 27)
- IL33 (interleukin 33)
- IL33R (interleukin 33 receptor)
- LILRB1 (leukocyte immunoglobulin like receptor B1)
- MET (MET proto-oncogene, receptor tyrosine kinase)
- MMP2 (matrix metallopeptidase 2)
- MMP7 (matrix metallopeptidase 7)
- MMP9 (matrix metallopeptidase 9)
- SLC25A4 (solute carrier family 25 member 4)
- TGM2 (transglutaminase 2)
- TLR2 (toll like receptor 2)
- TLR4 (toll like receptor 4)
- TLR9 (toll like receptor 9)
- VEGFA (vascular endothelial growth factor A)
